Organism: Arabidopsis thaliana
Source: Gene Ontology annotations
Aspect: biological process
Evidence codes: IEA electronic annotation; IMP mutant phenotype

Genes annotated directly (5):
- ATMRK1 (Protein kinase superfamily protein): involved in, IEA
- AT4G14780 (Protein kinase superfamily protein): involved in, IEA
- AT3G01490 (Protein kinase superfamily protein): acts upstream of or within, IMP PMID:29101334 | involved in, IEA
- AT5G50000 (Protein kinase superfamily protein): acts upstream of or within, IMP PMID:29101334 | involved in, IEA
- AT3G22750 (Protein kinase superfamily protein): involved in, IEA

GO term: temperature homeostasis
A homeostatic process in which an organism modulates its internal body temperature.
Identifier: GO:0001659
Synonyms: thermoregulation
Parent terms: is a multicellular organismal-level homeostasis
